Organism: Saccharomyces cerevisiae
Source: TFLink, small-scale evidence

Targets (3):
- ALD4 (aldehyde dehydrogenase (NADP(+)) ALD4): reverse transcription pcr [Yeastract]; PMID 24170807, 23240040
- ALD6 (aldehyde dehydrogenase (NADP(+)) ALD6): array technology/partial DNA sequence identification by hybridization,reverse transcription pcr [Yeastract]; PMID 20385592, 24170807, 23240040
- ALD3 (aldehyde dehydrogenase (NAD(+)) ALD3): reverse transcription pcr [Yeastract]; PMID 24170807, 23240040

Transcription factor: TDA9 (Tda9p)
